KEGG_GLUTATHIONE_METABOLISM
Homo sapiens, MSigDB 2026.2.Hs, KEGG legacy pathways

Glutathione metabolism

Exact source: hsa00480

Members (50):
RRM2B, GSTA2, GSTM3, MGST3, GPX2, G6PD, GPX4, GSS, GSTP1, RRM2, IDH1, GSTA3, SRM, GSTT2, GSTM2, GGT6, GPX5, GGCT, GSTT1, GSTM4, GCLM, GSTM1, LAP3, ANPEP, MGST1,
GSTA4, GSTK1, RRM1, GPX1, GSTO1, OPLAH, PGD, GSR, ODC1, GSTA1, GSTM5, GSTZ1, GGT1, MGST2, GPX3, GPX7, GGT7, GSTA5, GSTO2, IDH2, GCLC, SMS, GPX6, GGT5, TXNDC12
